KB-1208A12.3
Homo sapiens, miEAA, NPInter mature

microRNAs (23):
- hsa-miR-103a-2-5p
- hsa-miR-138-2-3p
- hsa-miR-139-3p
- hsa-miR-141-3p
- hsa-miR-182-3p
- hsa-miR-186-3p
- hsa-miR-19b-1-5p
- hsa-miR-200a-5p
- hsa-miR-200b-5p
- hsa-miR-200c-3p
- hsa-miR-301a-3p
- hsa-miR-301b-3p
- hsa-miR-30b-3p
- hsa-miR-30d-3p
- hsa-miR-30e-3p
- hsa-miR-323a-3p
- hsa-miR-340-5p
- hsa-miR-369-3p
- hsa-miR-409-5p
- hsa-miR-429
- hsa-miR-490-3p
- hsa-miR-543
- hsa-miR-582-3p
